# ZNF703 (zinc finger protein 703)

Organism: Homo sapiens
Source: TransmiR v3, ChIP-seq

Level 1: binding at a predicted promoter (12):
hsa-mir-4440, hsa-mir-1302-10, hsa-mir-4441, hsa-mir-626, hsa-mir-5093, hsa-mir-7-3, hsa-mir-12136, hsa-mir-2467, hsa-mir-4793, hsa-mir-6859-2, hsa-mir-1302-3, hsa-mir-4485

Level 2: binding at a promoter supported by high-throughput data (11):
- hsa-mir-1292
- hsa-mir-762
- hsa-mir-3121
- hsa-mir-6859-3
- hsa-mir-6512
- hsa-mir-647
- hsa-mir-1914
- hsa-mir-4503
- hsa-mir-6866
- hsa-mir-5000
- hsa-mir-5001
